Organism: Homo sapiens
Source: Probes & Drugs

Targets (6):
- ALPG (alkaline phosphatase, germ cell): biochemical pActivity 5.68
- CYP1A2 (cytochrome P450 family 1 subfamily A member 2): biochemical pActivity 5.2
- HSD17B10 (hydroxysteroid 17-beta dehydrogenase 10): biochemical pActivity 4.5
- KDM4E (lysine demethylase 4E): biochemical pActivity 4.45
- KMT2A (lysine methyltransferase 2A): biochemical pActivity 5.55
- MEN1 (menin 1): biochemical pActivity 5.55

Compound: PD227647
